positive regulation of neurogenesis
Bos taurus, Gene Ontology annotations

Any process that activates or increases the frequency, rate or extent of neurogenesis, the generation of cells within the nervous system.

Identifier: GO:0050769
Synonyms: up regulation of neurogenesis; up-regulation of neurogenesis; upregulation of neurogenesis
Parent terms: is a positive regulation of cell development; is a regulation of neurogenesis; is a positive regulation of nervous system development
Regulates: positively regulates neurogenesis
Child terms with annotated genes: positive regulation of neuroblast proliferation (5); positive regulation of gliogenesis (18); positive regulation of long-term neuronal synaptic plasticity (2); positive regulation of axonogenesis (22); positive regulation of dendrite morphogenesis (14)
Aspect: biological process
Evidence codes: IBA biological aspect of ancestor; IEA electronic annotation; ISS sequence or structural similarity

Genes annotated directly (7):
- NUMBL (NUMB like endocytic adaptor protein): involved in, IBA; IEA
- SERPINF1 (serpin family F member 1): involved in, IEA; ISS
- NAP1L1 (nucleosome assembly protein 1 like 1): involved in, ISS
- SNW1 (SNW domain containing 1): involved in, ISS
- ZNF335 (zinc finger protein 335): involved in, IBA; IEA
- NUMB (NUMB endocytic adaptor protein): involved in, IBA; IEA
- OPRM1 (opioid receptor mu 1): involved in, ISS

Genes annotated directly: involved in, IEA (9):
- WNT2 (Wnt family member 2)
- TRIM32 (tripartite motif containing 32)
- LRP2 (LDL receptor related protein 2)
- GPER1 (G protein-coupled estrogen receptor 1)
- RASSF10 (Ras association domain family member 10)
- TGM2 (transglutaminase 2)
- MME (membrane metalloendopeptidase)
- IFNG (interferon gamma)
- CX3CR1 (C-X3-C motif chemokine receptor 1)

Further genes annotated to more specific terms (59):
HES1, CAPRIN2, MEGF8, CAMK2B, DCT, CTNNB1, BMPR2, SOX8, RAB21, SHOX2, PTN, IL6, OBSL1, EFNA5, SS18L1, CDKL3, ZNF488, DSCAM, JUP, TENM4, ISLR, POU4F2, ZFYVE27, ISLR2, PLXNB3,
PRKCI, SLITRK1, NOTCH1, CAPRIN1, DHX36, SEMA4D, TWF2, SEMA7A, PLXND1, FXR1, FBXW8, EGR2, SERPINE2, KDM1A, CDH2, VIM, MAP6, PLAG1, PLXNB1, IL34, CUL7, ANKRD27, SMARCD3, PAFAH1B1, TGFB1,
ZNF365, RELN, MAP3K13, IL1B, CUX2, NEFL, FXR2, SOX10, PRKCH
